peduncular (caudal) hypothalamus
Mus musculus, Enrichr library Allen Brain Atlas

Set type: genes expressed above or below the brain average in a brain structure
Resource: http://www.brain-map.org/

Up-regulated or higher (301):
Aamp Abca9 Acp2 Adamts13 Adamts2 Adamts1 Adcyap1 Adm Adra2a Akr1b10 Alppl2 Amacr Amhr2 Ankrd2 Anxa13 Ap4m1 Hap1 Arhgap36 Arhgap6 Arl10 Arl6 Art4 Asb4 Ascl1 Aspn
Atoh1 Atp13a4 Avp Baiap2l1 Baiap3 Bex4 Bhlha15 Bmper Brd3 Bspry Bsx C12ORF10 C16ORF52 C19ORF47 C2 C2ORF49 C6ORF15 C6ORF211 Cabyr Calcr Camsap1 Cartpt Cbx5 Ccdc180 Ccdc78
Ccdc82 Ccl24 Ccnb1 Cd200 Cd200r1 Cd44 Cd5 Cd81 Cd8b1 Cd99l2 Cdc42ep2 Cdh23 Cdhr2 Cdk20 Cdkn2c Cftr Chaf1a Chrm5 Clca2 Cldnd2 Cln3 Cmtm7 Cnot10 Cnr2 Cog2
Coq8b Cpa3 Cpne2 Crip1 Csn2 Ctss Ctxn2 Cul7 Cwc15 Cxcl13 D2hgdh Dcxr Ddx39b Dera Dhrs7c Dlk1 Dnajc16 Dpagt1 Dph2 Eaf2 Ece2 Ecel1 Eef2kmt Efcab9 Eif3m
Eml6 Enox2 Epm2aip1 Epo Erp29 Esr1 Esyt3 Exoc6 Fah Fam53a Fbln1 Fbp2 Fbxo10 Fbxo17 Fezf1 Fgfr3 Fhl1 Foxb1 Foxr1 Frmpd2 Fxyd6 Gabrg1 Gabrp Gabrq Gal
Galnt5 Galr1 Gcgr Get1 Ghrhr Gnai2 Gpc3 Gpc4 Gpld1 Gpr101 Gpr35 Gpr50 Gpr62 Gps1 Gpx3 Gramd1a Grb10 Gsta3 Ngb Hc Hcrt Hdac7 Hdc Iapp Icam4
Igf2 Il17f Il27ra Isl1 Isl2 Itgb6 Itih3 Jag1 Kcnj13 Kmt5c Krt16 Krt34 Krt8 Lair1 Lap3 Ldoc1 Lgals2 Lmbr1 Lmbr1l Lmo1 Lrrc36 Lrrc42 Lsamp Luc7l Ly96
Macrod1 Magel2 Mapk15 Masp2 Mesd Mogat2 Mpo Pip Mtif2 Mttp Muc13 Mybph Mycbpap Mylk N4bp1 Napepld Ncam1 Nenf Nfil3 Nkain2 Nnat Npy2r Nr5a1 Nts Nucb2
Nup155 Nupr1 Odad4 Or10v1 Otop3 Otp Oxt P2ry10 Pafah2 Pcdh17 Pcdhb3 Pcsk1 Peg10 Phospho2 Pitx2 Pkp3 Plagl1 Plpp2 Plscr1 Pmch Pnck Podxl2 Poldip3 Prmt2 Prpsap2
Qpct Rab27a Rbbp6 Rbmx2 Rcn1 Retreg1 Rfx4 Rhbdd2 Rhebl1 Rnase10 Rnase4 Rnpc3 Rpl3l Rpn2 Rps15 Rps21 Rxfp3 Scara5 Scg2 Sdc2 Shd Slc12a4 Slc16a10 Slc1a4 Slc22a15
SLC22A24 Slc25a15 Slc25a32 Slc5a11 Slc6a11 Slc6a3 Smad2 Smpd2 Spint2 Spon2 Sptlc3 Sstr1 Stat5b Sypl2 Tac2 Tacr3 Tecta Tent5a Tfap2e Thbs3 Tlr6 Tlr9 Tmbim6 Tmem176a Tmem176b
Tmem183a Tmx1 Tnrc6a Trh Trhr Trpm1 Tspan10 Ttll8 Ucn3 Ufsp1 UGT1A4 Unc5d Ung Vash2 Vat1 Vat1l Vmo1 Vps11 Vwa1 Wdr6 Wee2 Wfdc5 Zbtb5 Zcchc12 Zdbf2
ZNF519

Down-regulated or lower (300):
Laptm4b, Dvl3, Dnajb14, Farsa, Dars1, Slco1c1, Ccdc28b, Catsper1, Slc25a37, Gata3, Msh6, Cbx8, Bdp1, Cdc42bpb, Gfod1, Mob4, Zkscan6, Ralgps1, Vma12, Znhit2, Wtap, Tbx21, Mrps28, Intu, Gpcpd1,
Msh3, Tubgcp4, Pih1d1, Tspyl5, Rnf19b, Polr2f, Pex26, CCL3L3, Sowahb, Tubgcp6, Gabpa, Mrpl3, Trp53inp2, Cuedc1, Tlk1, Tapt1, Bicdl1, Krt35, Trim36, Etfa, Hlf, Polh, Nadk, Zmat3, Cibar1,
Fstl3, Sh3pxd2a, C11ORF87, Socs3, Tas2r138, Dgke, Spry4, Psme4, C17ORF96, Hif1an, Dedd2, Gpr180, Snn, Pgs1, Rigi, Il21r, Dbt, Pcdhac2, Tmem44, Fbxo27, Syt12, Spsb3, Tyw3, KIAA1549L, ZNF274,
Sec24a, Lpar3, Rint1, Pcgf3, Galnt9, Col27a1, Lrrfip1, Ptrh1, Vps25, Stk38l, Clec4f, Dda1, Prelid3a, Rab7, Eif1ax, Mphosph8, Prkag1, Khnyn, Irf4, Purg, Glt1d1, Ndfip2, Lzts1, Mecr, Nudt16l1,
Bmal1, Drc2, Zbtb7a, Ubxn11, Mgst3, Rnf103, Gatad2a, Slc12a6, Dnase1l1, Ttc39b, Nploc4, Slc6a8, Snrpd3, Patj, Fsip2, Fbxl17, Ncbp2, Pygo2, Ascc1, Sgpl1, Apobr, Elac2, Brd7, Dld, Prdm10,
Acbd5, Trmt61a, Dpp3, Nr2f6, Eif1b, Mettl5, Hecw2, Rxylt1, Kcnh7, Erf, Ndufc1, Ppargc1b, Nfic, Rwdd1, Cds1, Brsk2, C20ORF196, Septin2, Eef1akmt1, Pla2g4d, Glcci1, Tmem220, Tank, Sema7a, Klhl32,
Szt2, Rhot1, Clec11a, Pdcl, Hapln1, Atg12, Uggt2, LOC101928991, Gtf2a1, Snx19, Asap1, Mrtfa, Mbd4, Psmd13, Yif1b, Rad1, Bin3, Tsc22d3, Msl2, Impa1, Cc2d1b, Scn8a, Arl4d, Rb1cc1, Col5a3,
Sun2, Hectd1, Rabep1, Tmem216, Trim16, Traf3, Mtus2, Gpr61, Cic, Alg1, Smad1, Slc25a5, Tbc1d9, Trim10, Paip1, Gspt1, Tomm22, Fpgt, Vps13a, Cdh7, Mxd1, Shisal2b, Adra1a, Pou3f4, Hs6st1,
Tmem74, Lemd3, Zfp146, Ddx1, Serf2, Pacsin3, Nfam1, Tbc1d30, Stat2, Cacnb4, Atg16l1, Gipr, Acat2, Ing3, Depdc5, Rnf20, Ube2u, Mtpap, Sfrp1, Adgrg3, Adprhl1, Cdk5rap2, ZNF169, Metap1, Ptk7,
Ppp1r3d, Pcm1, Ube2d1, Sgo2a, Pik3cb, Drc7, Ints5, Osm, Slc38a12, Atrip, Polr2j, Rhoa, Ulk1, Wdfy2, Psmf1, Kif3c, Ddx49, Arid5a, Selenoi, Itga9, Tlk2, Larp4, Golph3, Mid1, Rasa2,
Lamtor3, Ptger3, Suds3, Necab3, Kdm5c, Pitrm1, Akr1e1, Slc9d1, BOD1L1, Jakmip2, Smc1a, Endou, Ccdc88a, Eml1, Gucy1a2, Phf7, Bud13, Itpr1, Eif3k, Kcnab1, Trim37, Jund, Myb, Slc25a40, Cep164,
Rnf222, Fbxo33, Vax2, Snx17, Egr2, Kpna2, Mgat5, Sema3g, Cstf1, Ugcg, Cd72, Preb, Myct1, Gnal, Zfp652, Dync2i1, Zfp367, Taf11, ATP5J2-PTCD1, KIAA1377, Arpc2, Gdap2, Mrpl34, Evi5, Clec16a
